Organism: Homo sapiens
Source: Harmonizome dataset Pathway Commons Protein-Protein Interactions
Set type: interacting protein
Association: protein-protein associations from low-throughput or high-throughput protein-protein interaction data
Measurement: association by data aggregation

Genes (943):
G3BP2, PLEK2, RACGAP1, MAD2L1, SNX4, HNRNPA1, CPSF7, HNRNPDL, LDHB, NCLN, RPS14, COG3, RPL24, RIMS1, CYFIP1, LARS1, EXOSC2, NIBAN2, EXOSC6, GEMIN5, CDK4, TAF15, CHMP2A, SCAMP3, PRAF2,
MYL1, EIF2S1, TJP1, ACSL5, SAV1, COPE, EIF2B1, IGF2BP3, RFC5, RPS15A, RPS18, LSM6, SNX2, RPS11, AIFM1, RASL11A, CPSF6, GTF2I, SENP3, MPO, TRAP1, SYNJ2BP, SPTLC1, SNX3, UBC,
IGKC, H1-3, LAS1L, TAP2, CCT5, LAMP1, DDX3X, ABCE1, PABPN1, TOM1, THAP12, RPL10, NOP16, YBX1, SEL1L, PLEKHG3, STX17, H2BC12, RAP2B, RAB5A, STAT3, HNRNPA2B1, STAT1, CACYBP, VAV2,
GNAI2, ATP5F1A, STXBP2, HLA-DRB5, CIRBP, RBBP4, SFT2D3, VPS37B, GLYR1, RALA, H1-10, ATP6V0D1, SYNCRIP, TOR1AIP1, IPCEF1, SCP2, MTDH, SSBP1, SCFD2, EEF1G, RAB3GAP1, USP39, EXOC8, SLC30A9, PSMD2,
ACOT11, STRAP, GTPBP4, INTS10, RPS6KA5, GIGYF2, SEC31A, ATP2A2, NAPG, SEPTIN8, TAGLN2, RAB5B, EIF2S3, ARL2, NSUN2, ADRM1, AP1G2, RAB35, H2BC3, IQGAP1, TOP1, RPS24, DIAPH1, FARSA, ULK3,
HSPA9, HADHA, PLK1, DNAJA1, RPS21, RBM39, MTOR, HNRNPM, IST1, SNRPB2, GNB1, RPL31, ACTR1B, GNAI1, USP10, BLOC1S6, MYO1C, SNRNP200, MAP2K3, RPS13, SMC4, FMR1, RPS28, BET1, ATP6V1G1,
AIDA, CHMP5, PTBP3, VPS36, TARDBP, BMS1, PNO1, SMC3, ARL6IP1, PHB1, NOB1, TM9SF1, SNPH, HADHB, NACA, ATP6V1A, HDAC1, KPNA2, MYO1B, RABL3, MVP, PPP1CB, STXBP3, CCNB1, CYFIP2,
RPS16, PPP5C, H4C6, ANKRD11, RPL26L1, PKN2, TRAPPC3, AP2B1, BLOC1S5, FUBP1, TIA1, NUP50, H2AC19, COQ8A, DIMT1, NCAPG, RAB7A, PRKAR2A, ANXA3, RPS29, KHSRP, YWHAQ, ERGIC3, DOCK5, VPS33A,
CSDE1, DBR1, RPS10, HLA-DPA1, TUFM, C8orf33, PARP1, ANXA5, PSIP1, PABPC1, COPB1, TLN2, RANGAP1, HLA-DQB1, VTI1A, ACTG1, STARD5, YME1L1, WDR36, SNRPD3, TP53BP2, SMAD2, DIS3, ARHGEF2, DOCK1,
GTPBP1, CNN2, CISD2, RPS4Y1, HNRNPC, KHDRBS1, ATP6V1C1, PPP2CA, SYNE2, PLEKHA7, DDX55, EIF3B, PKM, RPL35, ALDH8A1, MRTO4, HACD3, WASF1, RPL8, AURKB, LARP1B, SEPTIN7, RHEB, HTT, RANBP1,
H2BC5, LRCH4, ILKAP, COPB2, RPS25, GNAS, MAPK14, ERH, DIDO1, CCDC50, WASL, RO60, CWF19L1, SREK1, THRAP3, RPL35A, RPL34, RBX1, EIF3M, ZRANB2, PTCD3, TRMT6, RINT1, RPL32, SEC31B,
PGAM5, PRPF6, RPL26, SLC25A11, DDB1, RPL27A, RPS4X, ACTA1, SLC25A4, RSL1D1, PTK2, GNAI3, EWSR1, INTS14, DAZAP1, RBM3, NUCLEOLIN, ECSIT, EFTUD2, ZC3HAV1, EIF4B, CHP1, STX16, SNAP23, SMC1A,
TUBA1A, ZWILCH, GAA, PDCD6, RSF1, ARHGAP8, TP53, NARS1, RPL17, RANBP17, MYBBP1A, SLC25A33, WDR5, PHB2, PPP1CA, ZFP91, HLA-DRA, PRKAB1, PTP4A1, PYGB, ACAP2, RPS5, RPL7A, VAPA, SEPTIN14,
NOP2, STX5, STEAP3, SF3B3, EXOSC10, EIF2D, MAPK3, HLA-DQB2, TRMT2A, GOPC, RAB5C, EIF3D, SRSF9, CADPS2, CFL1, TIAL1, HLA-DRB3, CLTC, KPNB1, LIN7C, SEPTIN10, POP1, EIF2B3, RFC4, RPS27,
EXOC5, EPS8L3, TMED10, CENPV, ERLIN2, MYO7B, RBM10, EXOC4, PDS5B, TRAPPC4, VPS18, RAB2A, LDHAL6A, BCLAF1, CNBP, RABEP1, LRRC59, MAPK1, PDCD4, ELMO3, ATP6V1H, URGCP, PYCR1, KIF5B, CDIPT,
SGK3, SF3B1, FBL, EBNA1BP2, SWAP70, PTPN1, SEC23A, EXOC3, PWP2, FGD4, RCC2, NXF1, ZW10, ZFYVE1, EIF2B5, MMS19, NSF, DDX1, GNL3, DYNC1I2, SRSF1, SACM1L, XPO4, HGS, SEPTIN9,
MCM2, HNRNPA3, MAPRE1, NUDC, DGKQ, NSMCE3, TSR1, PTBP1, TFRC, MAGED2, RPS12, RIF1, YWHAE, FNBP1L, PDCD6IP, SAMHD1, SLFN5, FLNB, PLIN3, GOSR1, HCFC1, HNRNPAB, SIGMAR1, STAU1, VAC14,
FUS, SNX5, KLC1, FXR1, MYO1D, RPSA, GDI2, RNMT, BAZ1B, PDS5A, DDX21, MTHFD2, DDX18, RPS9, SNRPD1, STX4, STK3, XPOT, SRSF3, FIP1L1, RRAS2, RASAL3, GSK3B, CPNE1, RPL18,
GRWD1, MARK2, ARHGAP35, PPM1A, HDGF, ASF1B, NOP9, ASPSCR1, TUBB, VPS51, RHOT1, EIF2S2, NOLC1, AP1G1, DUSP3, VAMP8, H3C2, TJP2, MSH2, PIK3C2B, LRRC47, RHOT2, RPL38, EXOC1, EPHA2,
RBM27, ESPL1, CDC42, EPB41, ALYREF, UNC93B1, SEPTIN2, DHX9, GRIPAP1, EXOC6, RAB23, RPA1, ABCF1, SERBP1, TRRAP, RBMX, CHMP1A, COX6C, NAA38, EEF2, ATAD3A, FARSB, NUP107, LBR, SRP14,
VPS35, G3BP1, RPL15, AHNAK, CNPY3, SRSF6, TXLNG, BRIX1, TXLNA, H1-5, ARL1, MOB1A, HNRNPR, TBC1D4, STX18, RPL23, OSBPL10, RAB6A, GBF1, RPLP0, RBM42, FRMPD3, SMAD4, MAPK8, RTCB,
ERGIC1, DDX47, SLC25A3, ACLY, CDK2, RAB14, TEC, GRB2, SCAMP2, CPSF1, EXOSC3, NRF1, ATM, KLC4, PSEN1, TRIM28, COPG2, LRP10, THOC1, ASF1A, VIPAS39, XRCC5, SNX12, HLA-C, ANXA6,
TRMT112, RAB43, RAB1A, VPS4B, VTA1, RPL3, SRP9, RACK1, CTNND1, H1-2, RPS26, SPTBN1, EPB41L2, CLTA, PABPC4, KLC2, PFKP, PGM3, INTS15, CAB39, STAG2, EIF3C, COPZ1, PPP4R3A, CNP,
ACTN4, ASCC3, EMD, DDX5, RPS8, RAB19, COG4, STARD10, GOLIM4, ELAVL1, SUPT16H, ERLIN1, NRBP1, CASK, UBA52, H1-4, DCTN3, PITPNA, PUS1, H2BC7, PSMD6, SHB, MCM3, MAPKAPK3, MOGS,
HSPB1, POLDIP3, ARHGEF10L, ILF3, SLIRP, OSBP, TRMT61A, PIN1, SDF4, RPL13, RAP1A, PLEKHA2, NUP160, EHD1, PRKAG1, RPL37, TCP1, CANX, SF3B2, PSPC1, DOCK6, CPNE3, ATP6V1B2, PES1, MATR3,
SNRPD2, NOMO2, SRSF2, BIN1, PLEKHH1, SMC2, EPRS1, PPP1R7, ZC3H15, KIFC1, ZFPL1, VAPB, XRN2, BUD23, VAMP3, NUP133, PSMD5, SEPTIN11, SLC25A1, DHX30, ASAH1, CDK1, PRKDC, USE1, DUS3L,
RAB11B, HNRNPD, MAP2K4, RAB21, SART1, CHD4, STX12, EIF3A, AFG3L2, ATP6V1D, AP3D1, IGF2BP2, HDAC2, SNF8, XRCC6, ARCN1, LRPPRC, SNRNP70, NOTCH1, TAP1, HNRNPL, EIF3E, RAC1, KIF4A, NAT1,
ILF2, IGHA1, H3-4, RTN3, DYNC1LI2, RPS3, STAM, SNRPA1, RHOA, MYOF, EIF3L, DGKK, RPS7, CAMK2G, TOE1, RRP1B, DNMBP, DDX6, EIF3G, SEC61A1, DDX50, EPS8L2, HNRNPF, TSLIG3A, UHRF1,
HK1, MYH9, SLC25A5, USH1C, ADAM10, ANXA1, CDK5, PRKCD, RPL10A, RASSF2, RAB13, RPL14, ANXA4, RPS2, SRSF5, CAPRIN1, SSRP1, LGMN, RAN, POLRMT, DHX15, HSPA8, HNRNPH1, EIF4H, CKAP5,
VPS33B, WDR6, RPL5, SFXN1, DYNC1H1, PIK3R1, EIF2B2, SLC25A6, PLEC, KARS1, SLC25A22, SSR1, VAMP7, USP8, AP2A1, ANXA2, RPS17, TPX2, SCARB2, SEC61B, RFC1, LDHA, IPO5, DPM3, SAR1A,
HNRNPUL2, ATG5, RPS23, ATG7, VPS25, WASF2, AP1M2, SYK, BCAP29, DHX16, SNRPA, BCCIP, DNM2, GOSR2, EPS8, NUDT21, ARAP1, HLA-DQA1, RPL22, PSMC6, MYL6, RAB17, IQGAP3, USP9X, TNFAIP8,
ARF4, RAB33B, TUBG1, COPG1, HLA-DRB4, VPS4A, DARS1, HLA-DQA2, PCBP1, ANXA9, RAB10, ZWINT, CLSTN1, U2AF2, CHMP1B, HLA-DPB1, RAP1GDS1, CTNNB1, RPS20, SNX14, PRMT1, RPL23A, GOLPH3, MSH5, SRSF11,
POLD1, EXOC2, LSM14A, EIF3I, JAK1, RPL36A, CDC42BPB, CHLSN, U2AF1, AGK, PUF60, ARRB1, ARL8A, WASHC2A, STAG1, PLA2G4B, CDC5L, AP3B1, SRSF7, VASP, DNAJC9, COMMD3, HNRNPA0, CSNK2A2, NTPCR,
RSU1, VPS29, RAPGEF4, SNX13, RPL12, CCND1, SSR4, ZC3H4, SFPQ, RPS15, LARP1, SCAMP1, SKP1, SUB1, SRPK1, RAB9A, GNA11, LARP4B, RABL6, SNX1, RPS19, CALML5, TLN1, LRRK2, GPRC5A,
HSPA1B, ARF1, AKT1S1, HELLS, CSNK1A1, RPL11, STAMBPL1, NONO, VPS16, UBE3C, CHD3, PCNA, EIF2B4, BAZ1A, CCNB2, RTRAF, PLS1, DDX17, HNRNPU, RAB18, AP2M1, DST, SEC22B, DCTN2, KIF2C,
ATP6V1C2, ABR, SSB, ATP5PO, VPS26A, RABAC1, SND1, WWOX, ZCCHC3, PPP1R9B, EXOC7, VPS28, EHD4, PRPF19, ATP6V0C, TFAM, HNRNPH3, NDUFB4, KIF1A, INTS13, RPL19, ATP6V1E1, HNRNPK, RPS3A, PTGS2,
STX3, RPS6, PLA2G4A, SMAP1, STOML2, LGR5, PLEKHF2, TMPO, SPECC1L, EIF5B, UCHL3, RALB, KIF20B, IQGAP2, HDLBP, BCAP31, MAPK8IP3, HLA-DRB1, PRPF31, PLEKHA5, ANXA7, XPO7, EIF3F, RAB8A, MAPK7,
SCFD1, ASCC2, PITPNB, RTCA, HOOK1, NRAS, STK4, FLOT1, MOSPD2, CALR, TSLIG3B, MYB, RPLP2, TRIM24, CCT3, LMO7, ANXA11, RMND1

Gene list: KIF2A
kinesin heavy chain member 2A. The protein encoded by this gene is a plus end-directed motor required for normal mitotic progression. The encoded protein is required for normal spindle activity during mitosis and is necessary for normal brain development. Several transcript variants encoding different isoforms have been found for this gene. [provided by RefSeq, Sep 2011] (NCBI Entrez Gene Database, 3796)
Link: http://www.ncbi.nlm.nih.gov/gene/3796
